GO term: protein targeting to vacuole
Species: Bos taurus
Database: Gene Ontology annotations
Description: The process of directing proteins towards the vacuole, usually using signals contained within the protein.
Identifier: GO:0006623
Synonyms: protein vacuolar targeting; protein-vacuolar targeting; protein-vacuole targeting; vacuolar protein sorting
Parent terms: is a protein targeting; is a intracellular protein transport; is a vacuolar transport; is a protein localization to vacuole; is a establishment of protein localization to vacuole
Child terms with annotated genes: protein targeting to lysosome (16); protein targeting to vacuole involved in autophagy (2)
Aspect: biological process
Evidence codes: IBA biological aspect of ancestor; IEA electronic annotation

Genes annotated directly: involved in, IEA (5):
- MON1A (MON1 homolog A, secretory trafficking associated)
- MON1B (MON1 homolog B, secretory trafficking associated)
- VPS41 (VPS41 subunit of HOPS complex)
- VPS54 (VPS54 subunit of GARP complex)
- VPS8 (VPS8 subunit of CORVET complex)

Genes annotated directly: involved in, IBA (4):
- AP3D1 (adaptor related protein complex 3 subunit delta 1)
- VPS37B (VPS37B subunit of ESCRT-I)
- VPS37C (VPS37C subunit of ESCRT-I)
- VPS37D (VPS37D subunit of ESCRT-I)

Further genes annotated to more specific terms (15):
GCC2 GGA3 GNPTAB HSPA8 IGF2R LAMP2 LAPTM5 M6PR NEDD4 SCARB2 SNX16 SORL1 VPS4A VPS53 ZFYVE16
